Organism: Homo sapiens
Source: DisGeNET, curated associations
Class: Disease or Syndrome

Associated genes (8):
- PMP22 (peripheral myelin protein 22): score 0.30; CTD; 1 papers
- POMC (proopiomelanocortin): score 0.30; CTD; 1 papers
- SCN1A (sodium voltage-gated channel alpha subunit 1): score 0.30; CTD; 1 papers
- SCN9A (sodium voltage-gated channel alpha subunit 9): score 0.30; CTD; 0 papers
- STXBP1 (syntaxin binding protein 1): score 0.30; CTD; 1 papers
- RAPGEF2 (Rap guanine nucleotide exchange factor 2): score 0.30; CTD; 1 papers
- TNRC6A (trinucleotide repeat containing adaptor 6A): score 0.30; CTD; 1 papers
- SAMD12 (sterile alpha motif domain containing 12): score 0.30; CTD; 1 papers

Disease: Symptomatic Myoclonic Epilepsy
UMLS: C0338479
